diphthine methyl ester synthase activity
Xenopus laevis, Gene Ontology annotations

Catalysis of the reaction: 2-[(3S)-amino-3-carboxypropyl]-L-histidyl-[translation elongation factor 2] + 4 S-adenosyl-L-methionine = diphthine methyl ester-[translation elongation factor 2] + 3 H+ + 4 S-adenosyl-L-homocysteine.

Identifier: GO:0141133
Parent terms: is a protein methyltransferase activity; is a S-adenosylmethionine-dependent methyltransferase activity
Aspect: molecular function
Evidence codes: IEA electronic annotation

Genes annotated directly (1):
- dph5.S (diphthamide biosynthesis 5 S homeolog): enables, IEA
